# MP_ABNORMAL_NEUROCRANIUM_MORPHOLOGY

Organism: Mus musculus
Source: MSigDB 2026.2.Mm, Mammalian Phenotype Ontology

any structural anomaly of the bones of the skull enclosing the brain

Members (272):
4933434E20Rik, Actn4, Adamts3, Adcy9, Alkbh1, Alpl, Alx1, Alx4, Amer1, Ank, Ankrd11, Anxa1, Apaf1, Arid5b, Arl6, Asap1, Atf4, Atr, Axin2, B3glct, Baiap2, Baz1b, Bex3, Bmp1, Bmp4,
Bmp7, Bmper, Bnc2, Braf, Brd2, Cachd1, Cacna1s, Cbfb, Cbx2, Ccp110, Cdon, Cdx1, Cebpb, Cfap206, Chd7, Chrd, Chtop, Chuk, Cir1, Cited2, Col1a1, Col2a1, Coro1c, Cpap, Crebbp,
Crkl, Csf1, Csgalnact1, Csrnp1, Ctsk, D930028M14Rik, Dbn1, Ddr2, Dhx35, Disp1, Dkk1, Dlx2, Dlx5, Dlx6, Dmrt2, Dnm3os, Dnmt3b, Dyrk2, E2f5, Ece1, Ednra, Efnb1, Enpp1, Evc, Eya1,
Fbln1, Fgf18, Fgf9, Fgfr1, Fgfr2, Fgfr3, Fgfrl1, Fign, Fkrp, Flnb, Foxc1, Foxc2, Foxf2, Foxi1, Foxi3, Foxn3, Gas1, Gas2l2, Gbx2, Gja1, Gli2, Gli3, Gm5544, Gsc, Gt(ROSA)26Sor,
Gtf2ird1, Gusb, H13, Hcfc1, Hdac8, Hectd1, Hhat, Hmgxb3, Hmx1, Hoxa1, Hoxa2, Hoxd1, Hoxd3, Hoxd4, Hras, Hspg2, Hyal2, Hydin, Ibsp, Ids, Idua, Ifitm5, Ift140, Ift56, Igf1r,
Irf6, Itgb1bp1, Kat6b, Kl, Kptn, Lama2, Lama5, Lmna, Lmo4, Lmx1a, Lmx1b, Lrp4, Lrp5, Lrp6, Ltbp1, Ltbp3, Lztr1, Mafb, Mbtd1, Memo1, Mir140, Mks1, Mmp14, Mn1, Mnt,
Morc2a, Msi1, Msx1, Msx2, Naa10, Ndst1, Nedd4, Nell1, Nipbl, Nkx3-2, Nog, Nosip, Npr2, Nsun2, Nxn, Otx1, Otx2, Pax3, Pax8, Pax9, Pbx1, Pcgf2, Pdgfra, Pex11b, Pex2,
Pfas, Pgap1, Phc1, Phex, Pign, Pkdcc, Pmm2, Pou3f3, Pou3f4, Ppib, Ppt1, Prkra, Prrc2b, Prrx1, Prtg, Psen1, Psip1, Psph, Ptch1, Pth1r, Ptpn9, Rara, Rarb, Rarg, Rogdi,
Rpgrip1l, Rpl38, Rps6ka3, Rspo2, Runx2, Runx3, Ryk, S1pr2, Samd1, Satb2, Sc5d, Schip1, Scube1, Scube3, Sf3b4, Sgpl1, Sgsh, Sh3bp2, Sh3pxd2a, Sh3pxd2b, Shh, Shroom3, Sik3, Sim2, Six1,
Ski, Slc10a7, Smg9, Sos1, Sox11, Sox5, Sp3, Sp8, Spef2, Spry2, Ssr2, Suco, Tacc3, Tbx1, Tbx10, Tbx15, Tbx18, Tcf15, Tcf7l2, Tcof1, Tent5a, Tet1, Tfap2a, Tfpi, Tgfb2,
Thra, Thrb, Tiparp, Tmco1, Tmem107, Tmem53, Tnfrsf11b, Tnfsf11, Trps1, Tshz1, Tub, Twist1, Twsg1, Vax1, Wdr19, Wnt1, Wnt9a, Zeb1, Zfand5, Zfp950, Zic3, Zmpste24

Exact source: MP:0000074
